# CdaR

Organism: Escherichia coli K-12
Source: iModulonDB, PRECISE 278
Method: independent component analysis of RNA-seq profiles; genes with weights of opposite sign move in opposite directions

Genes (10):
- garP (galactarate/D-glucarate transporter GarP): weight +0.342
- garL (alpha-dehydro-beta-deoxy-D-glucarate aldolase): weight +0.333
- gudP (galactarate/D-glucarate transporter GudP): weight +0.325
- garR (tartronate semialdehyde reductase): weight +0.305
- gudD (D-glucarate dehydratase): weight +0.258
- gudX (glucarate dehydratase-related protein): weight +0.256
- garK (glycerate 2-kinase 1): weight +0.246
- garD (galactarate dehydratase): weight +0.220
- cdaR (DNA-binding transcriptional activator CdaR): weight +0.135
- dmlA (D-malate/3-isopropylmalate dehydrogenase (decarboxylating)): weight +0.099

Regulator: CdaR
Function: Glucarate catabolism
Category: Carbon Source Utilization
